Organism: Homo sapiens
Source: Harmonizome dataset HMDB Metabolites of Enzymes
Set type: metabolite
Association: protein-metabolite associations by manual literature curation
Measurement: association by literature curation

Genes (39):
PIGO, NPC2, CD1C, CD1E, B3GNT5, GBGT1, PIGV, PIGK, PIGN, CD1B, PIGW, PIGS, PIGH, PIGU, CD1A, PIGZ, PIGG, LBP, PIGF, CD1D, GM2A, PIGL, PIGT, PIGM, B3GALT5,
PLEKHA8P1, PIGC, GLTP, CPTP, PIGX, PIGY, GLTPD2, PIGB, PLEKHA8, PIGQ, PIGA, GPAA1, GBA2, PIGP

Gene set: Ganglioside GD1a (d18:1/14:0)
Link: http://www.hmdb.ca/metabolites/HMDB11793
